Organism: Arabidopsis thaliana
Source: Plant Cistrome DAP-seq (O'Malley et al. 2016)
Assay: DAP-seq on native, methylated leaf genomic DNA
Peaks: 748
Target rule: peak summit from 1,000 bp upstream to 200 bp downstream of the gene start

Genes with a peak near their start (306):
AT1G72110, AT5G36920, AT1G05270, AT2G41170, CAT2, AT1G48570, AT5G16250, AT4G26880, AT5G60750, CP12-3, AT4G27130, AT3G24230, AT1G11360, AT3G05050, LYM3, AT5G23240, EMB1144, LPR1, AT2G44430, AT1G21420, AT5G53720, CASP5, AT1G52820, ABA4, MIPS3,
ADT4, KAB1, AT1G58060, YUC11, cPT5, AT1G57780, PBL1, AT5G18160, AT4G34800, AT5G09910, DHNAT1, AT5G42232, ALDH2B7, SAM1, AT1G03820, ASP4, AT1G54610, AT5G43530, EMB2107, WRKY43, DJ1F, PAS1, AT5G58790, AT3G21330, AT1G75970,
AT2G33705, AT1G45010, AT3G48710, AT2G28970, EDA4, AT1G77620, AT2G21120, AT1G20220, AT2G46290, AT4G22110, AT4G19920, AT1G35181, AT3G24030, MS2, AT5G19485, AT2G36295, CYP71A28, MYB89, AT4G28450, AT3G01580, AT4G24070, WRKY74, MFP2, AT5G14980, AT5G47710,
ICME-LIKE1, AT2G16760, AT5G17410, AT1G72120, AT1G28400, AT1G07450, GPAT7, AT1G07460, APPR6, AOX1C, AT2G43150, MSD1, AT1G65481, AT2G34730, AT3G27640, AT4G38080, AT1G11850, MLO11, EMB2745, AT3G61680, AT1G06470, AT2G21520, WRKY24, AT3G08890, RGTA1,
AT3G16880, AT3G43291, CXE12, AT1G35180, AT2G37200, AT3G13228, AT2G42130, AT1G74790, AT1G12451, AT2G47380, TIL1, AT3G55573, AT3G02880, SESA1, AT3G07750, EMB1080, MIR866, AT3G09980, NRT2.3, GolS10, BCE2, AT4G12230, AT5G56480, AT5G60710, AT3G55170,
AT5G53990, AT1G58070, AT5G10160, GulLO4, AT1G51745, AT5G07475, AT4G12220, AT3G28460, ACLB-1, AT3G26760, AT1G61795, IAA29, EIF4G, PAH1, AT3G22620, RWP1, AT4G32272, SNOR108, AT2G37480, CKB2, sks5, WRKY56, AT1G76550, AT4G14368, ABCG28,
AT1G60400, MYB84, AT1G30750, EMB1135, AT1G29790, AT4G29970, AT2G43160, AT5G44380, AT4G35980, HTB2, MIR835, AT3G13660, AT3G13590, AT1G66810, RPT2, CNGC8, AT5G62210, CB5-B, AT3G02390, AT2G01023, AT2G44130, AT1G12440, YLS5, AT3G29680, SSL1,
AT5G54000, PROPEP3, HTH, KCS10, ATR2, AT3G55580, COL2, SAM-2, AT1G69190, MYB3, AT1G07220, SPL7, IBH1, KPHMT1, PTR5, AT3G13226, AT3G54085, AT1G29785, AT3G07460, AT5G23750, AT4G35220, AT1G77370, FLA1, AT2G07687, AT4G09810,
AT2G28960, PDLP4, AT3G55180, CSA1, 4CL2, AT3G66652, AT4G21926, AT1G72510, TRP1, UNE9, AT5G26620, AT1G72950, AT1G12460, AT4G21630, FLN2, AT3G25160, AT1G76070, ATMAP65-6, AT4G28460, MTM1, MTHFR1, ESP, AT1G55210, ARR7, AT2G38995,
IAA15, NRT2.6, AT1G72240, AT5G02580, SUT4, AT3G27200, AT3G26750, AT5G24610, AT3G61678, AT2G36290, AT1G12000, TTG2, CYP96A4, ACD32.1, AT5G66580, AT1G44970, GSH2, APR1, LysoPL2, AT1G06265, AT1G17430, AT1G21530, AT3G45850, AT4G27190, GUN1,
VAMP725, ADT6, AT3G29630, AT5G40470, AT5G24760, AT1G19190, AT3G09570, CER4, AT3G11810, AT3G22540, AT5G29054, AT5G58540, AT3G04360, CRK12, AT5G55860, MEE32, BIO1, AT1G14430, MAPR3, TBL33, FCA, PHB5, chx28, AT5G05640, AT1G65483,
AT2G47370, CXE13, AT4G10603, RTFL15, AT1G76065, AT4G27570, DET1, AT1G66820, UMAMIT36, CRLK1, AT3G15770, AT5G53710, AT4G15820, AT2G14860, AT5G02540, SK16, AT1G22470, AT3G27630, AT5G55340, AT4G24975, AT1G61670, CCD1, BPC6, AT2G37478, AT2G28940,
AT3G14380, NEK5, AT5G47700, AT5G16920, AT2G46550, AT3G22600

Regulon: MYB39 binding targets
Family: MYB
Product: myb domain protein 39
GEO sample: GSM1925440
